Organism: Homo sapiens
Source: ChEA3 tissue library, colon
Content: genes co-expressed with the factor in samples of this tissue

Co-expressed genes (300):
KIF1A, IRX1, KIF5C, TTYH1, INA, MAGEL2, ADGRA1, GAL3ST3, SPSB4, CRMP1, PCBP4, LRRN1, NEUROD4, MEX3A, IGFBPL1, SALL3, IGDCC3, FNDC5, FAM181A, LAMP5, PLPPR3, VANGL2, NCAM1, TAGLN3, EFNB3,
NEUROG1, DPYSL5, CCDC184, NSG2, CRABP1, CAMKV, SLIT1, NCAN, MAP6, TUBA1A, RCOR2, RHBDL3, POU3F3, GPC2, CELF3, GDAP1L1, DPYSL4, PHF21B, MEGF10, MSI1, SCRT1, SCRT2, TUBB2B, PCDHB2, NHLH1,
PCDHB5, ST8SIA2, BTBD17, TMEM151B, ASTN1, NKAIN1, SOX3, SEMA5B, SEPTIN3, DCX, CACNG7, PIANP, FGFBP3, ELAVL3, CELSR2, STMN2, CNTN2, BSN, RGS8, CHRNA4, STMN4, GNG3, RFX4, SLC17A6, MAGED4B,
P2RX3, PTPRZ1, TRAPPC13P1, GDF3, NACAD, HES5, SLC32A1, NKAIN4, MLLT11, RP11-216N14.5, LRRC4B, IGLON5, FABP7, HOXB1, DLL3, SYT4, KIF5A, TMEM196, PDZD4, C6orf118, UNCX, GRIA2, XKR7, PAX6, ARNT2,
PPP1R17, PNMA8A, PCDHGA3, APC2, SBK1, DCC, IGFBP2, CRB2, BEX1, APLP1, ACTL6B, MAP2, PCDH8, EFS, WNT7A, SLC6A5, GAP43, NLGN3, SORCS3, TMSB15A, DBX2, PAX7, NNAT, PAX3, FBLL1,
SYT2, NEFL, SDK2, OBSL1, CNTFR, SOX1, NEUROG2, SOX2, CTNND2, ROBO3, RAB6B, ZIC4, CERS1, ARK2C, SV2A, GPR50, LBX1, PTF1A, GPR173, TAFA5, ATP1A3, OR7E101P, HOXC10, NUDT10, ZIC3,
OTP, ELAVL4, IRX3, ZNF423, GSX2, RND2, RGMA, CRYGC, FGF11, MGAT5B, KRTAP21-1, GPM6B, MYT1, SNAP25, NES, DBX1, SMO, SLC7A3, ECEL1, CFC1B, DNER, PLP1, FAM131B, COL2A1, SYT11,
RP11-344E13.1, SLITRK1, FIMP1, DRD2, MAPK8IP1, ENO2, WASF3, DLG4, SCUBE2, NREP, PRR36, CENPVL1, RP11-141O19.1, CRYGFP, ARHGAP33, TMEM200C, WNT7B, CCDC140, MAGED2, CADM4, CNIH2, RTL5, MAGED4, BRSK1, FAM219A,
RIMBP2, POU3F2, CRYGEP, TKTL1, PLEKHG4B, CACNG4, CRYGD, ANKRD6, SALL1, MAGED1, KCNC1, SMOC1, EPHB1, PRSS3P2, KIF3C, RP11-96L14.8, C14orf132, STOX2, ZIC1, SLC1A2, NUDT11, CFC1, TFAP2B, PHC1, GAD2,
ZFTA, PCDHA12, SMIM10L2A, SHISA7, POU4F1, MEIS3, DNAJB5, RAB3C, MSANTD3-TMEFF1, NHLH2, CDH4, LHX5, CCDC160, CASTOR3P, ST8SIA3, AFF2, CDH20, NAP1L3, CTNNA2, FEZ1, ZNF536, PPFIA4, ZMYM3, IRX5, SNRPN,
VSTM2L, RP3-403A15.5, CPXM1, LLGL1, HRH3, AC104131.1, RARB, INSM1, TLCD3B, POU3F4, LRRC55, ADD2, ZCCHC12, LL0XNC01-240C2.1, PJA1, NEUROG3, RIMS3, SRRM4, HDAC6, GDI1, SYP, PTPRS, DTX3, APBB1, ZDHHC22,
FZD10, KLHDC8A, ZBTB12, GDF11, DISP3, PKIA, PCDHA11, TMEM132B, BOC, TMEM178A, RP11-240B13.2, OC90, OTOL1, RUNDC3A, NLGN2, SLITRK2, TMEM35A, PNMA6A, ADAMTS7, CSPG5, PAX2, HS6ST1, TUBB3, SEZ6L2, VXN

Transcription factor: SALL2 (spalt like transcription factor 2)
